microRNA set: DKK1
Species: Homo sapiens
Database: miEAA, miRTarBase mature

microRNAs (16):
- hsa-miR-29a-5p
- hsa-miR-9-5p
- hsa-miR-371a-3p
- hsa-miR-372-3p
- hsa-miR-501-5p
- hsa-miR-511-3p
- hsa-miR-152-3p
- hsa-miR-3177-5p
- hsa-miR-29a-3p
- hsa-miR-493-3p
- hsa-miR-4704-3p
- hsa-miR-1-3p
- hsa-miR-31-5p
- hsa-miR-335-5p
- hsa-miR-373-3p
- hsa-let-7c-3p
